Organism: Rattus norvegicus
Source: miEAA, GO Annotations indirect mature

microRNAs (1):
- rno-miR-34a-3p

microRNA set: lung growth (GO:0060437)
